PD228044
Homo sapiens, Probes & Drugs

Targets (11):
- ALDH1A1 (aldehyde dehydrogenase 1 family member A1): biochemical pActivity 5.45
- CTDSP1 (CTD small phosphatase 1): biochemical pActivity 5.26
- FFP: biochemical pActivity 4.5
- KDM4E (lysine demethylase 4E): biochemical pActivity 4.9
- KMT2A (lysine methyltransferase 2A): biochemical pActivity 4.7
- MAPT (microtubule associated protein tau): biochemical pActivity 5.1
- MEN1 (menin 1): biochemical pActivity 4.7
- PKM (pyruvate kinase M1/2): biochemical pActivity 4.6
- POLB (DNA polymerase beta): biochemical pActivity 4.85
- TDP1 (tyrosyl-DNA phosphodiesterase 1): biochemical pActivity 4.7
- TGR: biochemical pActivity 6.3
